Organism: Homo sapiens
Source: Harmonizome dataset HMDB Metabolites of Enzymes
Set type: metabolite
Association: protein-metabolite associations by manual literature curation
Measurement: association by literature curation

Genes (34):
APOA1, APOA4, APOA5, APOB, APOC3, APOE, CD36, CEL, CES1, CETP, CPT1A, CPT1B, CPT2, DGAT1, DGAT2, LIPA, LIPC, LIPE, LIPF, LIPG, LPL, MGLL, MOGAT1, MOGAT2, MOGAT3,
MTTP, P4HB, PLB1, PNLIP, PNLIPRP1, PNLIPRP2, PNPLA3, PNPLA4, SLC27A1

Gene list: TG(18:3(6Z,9Z,12Z)/24:1(15Z)/20:4(8Z,11Z,14Z,17Z))
Link: http://www.hmdb.ca/metabolites/HMDB53050
